GO0002238 response to molecule of fungal origin
Homo sapiens, miEAA, miRWalk GO mature

microRNAs (9):
hsa-miR-105-5p, hsa-miR-106b-5p, hsa-miR-146a-5p, hsa-miR-155-5p, hsa-miR-19a-3p, hsa-miR-19b-3p, hsa-miR-203a-3p, hsa-miR-335-5p, hsa-miR-92a-3p
